# HDAC11

Organism: Homo sapiens
Source: Harmonizome dataset Pathway Commons Protein-Protein Interactions
Set type: interacting protein
Association: protein-protein associations from low-throughput or high-throughput protein-protein interaction data
Measurement: association by data aggregation

histone deacetylase 11. This gene encodes a class IV histone deacetylase. The encoded protein is localized to the nucleus and may be involved in regulating the expression of interleukin 10. Alternative splicing results in multiple transcript variants.[provided by RefSeq, Apr 2009] (NCBI Entrez Gene Database, 79885)

Genes (139):
- ACIN1 (apoptotic chromatin condensation inducer 1)
- ADNP (activity dependent neuroprotector homeobox)
- AGPS (alkylglycerone phosphate synthase)
- AIFM1 (apoptosis inducing factor mitochondria associated 1)
- AKAP8 (A-kinase anchoring protein 8)
- AKAP8L (A-kinase anchoring protein 8 like)
- ATAD2 (ATPase family AAA domain containing 2)
- ATG2B (autophagy related 2B)
- ATP2A3 (ATPase sarcoplasmic/endoplasmic reticulum Ca2+ transporting 3)
- BAG2 (BAG cochaperone 2)
- BAZ1B (bromodomain adjacent to zinc finger domain 1B)
- BCLAF1 (BCL2 associated transcription factor 1)
- BDH1 (3-hydroxybutyrate dehydrogenase 1)
- CAD (carbamoyl-phosphate synthetase 2, aspartate transcarbamylase, and dihydroorotase)
- CALU (calumenin)
- CCT3 (chaperonin containing TCP1 subunit 3)
- CCT4 (chaperonin containing TCP1 subunit 4)
- CDKN1A (cyclin dependent kinase inhibitor 1A)
- CDT1 (chromatin licensing and DNA replication factor 1)
- CEBPZ (CCAAT enhancer binding protein zeta)
- CLPB (ClpB family mitochondrial disaggregase)
- CPT1A (carnitine palmitoyltransferase 1A)
- DDX20 (DEAD-box helicase 20)
- DDX27 (DEAD-box helicase 27)
- DICER1 (dicer 1, ribonuclease III)
- DKC1 (dyskerin pseudouridine synthase 1)
- DNAJA1 (DnaJ heat shock protein family (Hsp40) member A1)
- DNAJA2 (DnaJ heat shock protein family (Hsp40) member A2)
- DNAJA3 (DnaJ heat shock protein family (Hsp40) member A3)
- DNAJB11 (DnaJ heat shock protein family (Hsp40) member B11)
- DNAJB2 (DnaJ heat shock protein family (Hsp40) member B2)
- DNAJB6 (DnaJ heat shock protein family (Hsp40) member B6)
- DNTTIP2 (deoxynucleotidyltransferase terminal interacting protein 2)
- EBNA1BP2 (EBNA1 binding protein 2)
- ERLIN2 (ER lipid raft associated 2)
- ETV5 (ETS variant transcription factor 5)
- GCFC2 (GC-rich sequence DNA-binding factor 2)
- GCN1 (GCN1 activator of EIF2AK4)
- GEMIN2 (gem nuclear organelle associated protein 2)
- GEMIN4 (gem nuclear organelle associated protein 4)
- GMNN (geminin DNA replication inhibitor)
- H1-10 (H1.10 linker histone)
- H3C2 (H3 clustered histone 2)
- HDAC6 (histone deacetylase 6)
- HEATR1 (HEAT repeat containing 1)
- HHIP (hedgehog interacting protein)
- HJURP (Holliday junction recognition protein)
- HSD17B12 (hydroxysteroid 17-beta dehydrogenase 12)
- HUWE1 (HECT, UBA and WWE domain containing E3 ubiquitin protein ligase 1)
- IGF2BP3 (insulin like growth factor 2 mRNA binding protein 3)
- IK (IK cytokine)
- IKZF1 (IKAROS family zinc finger 1)
- KDM1A (lysine demethylase 1A)
- MAIP1 (matrix AAA peptidase interacting protein 1)
- MAPK6 (mitogen-activated protein kinase 6)
- MCCC2 (methylcrotonyl-CoA carboxylase subunit 2)
- MDN1 (midasin AAA ATPase 1)
- MLF2 (myeloid leukemia factor 2)
- MSH6 (mutS homolog 6)
- MYCBP2 (MYC binding protein 2)
- NDUFA10 (NADH:ubiquinone oxidoreductase subunit A10)
- NELFCD (negative elongation factor complex member C/D)
- NOP2 (NOP2 nucleolar protein)
- NOP56 (NOP56 ribonucleoprotein)
- NUP133 (nucleoporin 133)
- NUP153 (nucleoporin 153)
- NUP210 (nucleoporin 210)
- NUP214 (nucleoporin 214)
- NUP62 (nucleoporin 62)
- NUP85 (nucleoporin 85)
- NUP93 (nucleoporin 93)
- NUP98 (nucleoporin 98 and 96 precursor)
- OBI1 (ORC ubiquitin ligase 1)
- PAXBP1 (PAX3 and PAX7 binding protein 1)
- PDCD11 (programmed cell death 11)
- PES1 (pescadillo ribosomal biogenesis factor 1)
- PHIP (PHIP subunit of CUL4-Ring ligase complex)
- PHYHIP (phytanoyl-CoA 2-hydroxylase interacting protein)
- PML (PML nuclear body scaffold)
- PNN (pinin, desmosome associated protein)
- POLR2A (RNA polymerase II subunit A)
- POLR2B (RNA polymerase II subunit B)
- PPAN (peter pan homolog)
- PPP6R1 (protein phosphatase 6 regulatory subunit 1)
- PPP6R3 (protein phosphatase 6 regulatory subunit 3)
- PRKDC (protein kinase, DNA-activated, catalytic subunit)
- PRPF6 (pre-mRNA processing factor 6)
- RANBP2 (RAN binding protein 2)
- RANGAP1 (Ran GTPase activating protein 1)
- RB1 (RB transcriptional corepressor 1)
- RBM12B (RNA binding motif protein 12B)
- RBM12B-AS1 (RBM12B antisense RNA 1)
- RBM14 (RNA binding motif protein 14)
- RBM22 (RNA binding motif protein 22)
- RBM28 (RNA binding motif protein 28)
- RBM34 (RNA binding motif protein 34)
- RCN1 (reticulocalbin 1)
- RCN2 (reticulocalbin 2)
- RCOR2 (REST corepressor 2)
- RIF1 (replication timing regulatory factor 1)
- RRP12 (ribosomal RNA processing 12 homolog)
- RUNX1 (RUNX family transcription factor 1)
- SEC16A (SEC16 homolog A, endoplasmic reticulum export factor)
- SF3A1 (splicing factor 3a subunit 1)
- SF3B2 (splicing factor 3b subunit 2)
- SLC25A42 (solute carrier family 25 member 42)
- SMC1A (structural maintenance of chromosomes 1A)
- SMC3 (structural maintenance of chromosomes 3)
- SMC4 (structural maintenance of chromosomes 4)
- SMN2 (survival of motor neuron 2, centromeric)
- SNW1 (SNW domain containing 1)
- SON (SON DNA and RNA binding protein)
- SRRM2 (serine/arginine repetitive matrix 2)
- STAG1 (STAG1 cohesin complex component)
- SUGT1 (SGT1 assembly cochaperone of MIS12 kinetochore complex)
- SYNE2 (spectrin repeat containing nuclear envelope protein 2)
- TFIP11 (tuftelin interacting protein 11)
- THRAP3 (thyroid hormone receptor associated protein 3)
- TMPO (thymopoietin)
- TTC27 (tetratricopeptide repeat domain 27)
- TTF2 (transcription termination factor 2)
- UBC (ubiquitin C)
- UBE2I (ubiquitin conjugating enzyme E2 I)
- UBR5 (ubiquitin protein ligase E3 component n-recognin 5)
- UTP14A (UTP14A small subunit processome component)
- UTP18 (UTP18 small subunit processome component)
- UTP4 (UTP4 small subunit processome component)
- UTP6 (UTP6 small subunit processome component)
- WDR33 (WD repeat domain 33)
- WDR36 (WD repeat domain 36)
- WDR74 (WD repeat domain 74)
- WRNIP1 (WRN helicase interacting protein 1)
- XAB2 (XPA binding protein 2)
- YBX2 (Y-box binding protein 2)
- YBX3 (Y-box binding protein 3)
- YLPM1 (YLP motif containing 1)
- ZFR (zinc finger RNA binding protein)
- ZMYM2 (zinc finger MYM-type containing 2)
- ZNF326 (zinc finger protein 326)

Link: http://www.ncbi.nlm.nih.gov/gene/79885
